retinoid binding
Homo sapiens, Gene Ontology annotations

Binding to a retinoid, a class of isoprenoids that contain or are derived from four prenyl groups linked head-to-tail. Retinoids include retinol and retinal and structurally similar natural derivatives or synthetic compounds, but need not have vitamin A activity.

Identifier: GO:0005501
Parent terms: is a isoprenoid binding
Child terms with annotated genes: retinoic acid binding (20); retinal binding (11); retinol binding (9)
Aspect: molecular function
Evidence codes: IEA electronic annotation; ISS sequence or structural similarity; TAS traceable author statement

Genes annotated directly (10):
- RBP2 (retinol binding protein 2): enables, TAS PMID:7657783
- PTGDS (prostaglandin D2 synthase): enables, ISS; IEA
- RBP7 (retinol binding protein 7): enables, IEA
- RBP1 (retinol binding protein 1): enables, TAS PMID:3472205
- RBP5 (retinol binding protein 5): enables, TAS PMID:11274389
- ABCA4 (ATP binding cassette subfamily A member 4): enables, ISS
- RBP3 (retinol binding protein 3): enables, TAS PMID:2542268; TAS
- RBP4 (retinol binding protein 4): enables, IEA
- CRABP2 (cellular retinoic acid binding protein 2): enables, TAS PMID:1334086
- CRABP1 (cellular retinoic acid binding protein 1): enables, TAS PMID:1309505

Further genes annotated to more specific terms (27):
- ADH4 (alcohol dehydrogenase 4 (class II), pi polypeptide)
- ADH7 (alcohol dehydrogenase 7 (class IV), mu or sigma polypeptide)
- ALDH1A2 (aldehyde dehydrogenase 1 family member A2)
- CYP26A1 (cytochrome P450 family 26 subfamily A member 1)
- CYP26B1 (cytochrome P450 family 26 subfamily B member 1)
- CYP26C1 (cytochrome P450 family 26 subfamily C member 1)
- CYP27C1 (cytochrome P450 family 27 subfamily C member 1)
- CYP2W1 (cytochrome P450 family 2 subfamily W member 1)
- FABP5 (fatty acid binding protein 5)
- IGF2R (insulin like growth factor 2 receptor)
- LCN12 (lipocalin 12)
- LRAT (lecithin retinol acyltransferase)
- NR2F2 (nuclear receptor subfamily 2 group F member 2)
- OPN3 (opsin 3)
- OPN4 (opsin 4)
- OPN5 (opsin 5)
- RARA (retinoic acid receptor alpha)
- RGR (retinal G protein coupled receptor)
- RHO (rhodopsin)
- RLBP1 (retinaldehyde binding protein 1)
- RXRA (retinoid X receptor alpha)
- SERPINA5 (serpin family A member 5)
- UGT1A1 (UDP glucuronosyltransferase family 1 member A1)
- UGT1A3 (UDP glucuronosyltransferase family 1 member A3)
- UGT1A7 (UDP glucuronosyltransferase family 1 member A7)
- UGT1A8 (UDP glucuronosyltransferase family 1 member A8)
- UGT1A9 (UDP glucuronosyltransferase family 1 member A9)
